GO term: proprioception
Species: Bos taurus
Database: Gene Ontology annotations
Description: The series of events by which an organism senses the position, location, orientation, and movement of the body and its parts. Proprioception is mediated by proprioceptors, sensory nerve terminals found in muscles, tendons, and joint capsules, which give information concerning movements and position of the body. The receptors in the labyrinth are sometimes also considered proprioceptors.
Identifier: GO:0019230
Parent terms: is a sensory perception; part of neuromuscular process controlling posture
Aspect: biological process
Evidence codes: ISS sequence or structural similarity

Genes annotated directly (1):
- TMEM150C (transmembrane protein 150C): involved in, ISS
